Set: Obstructive sleep apnea_Hepatic Tissue_GSE1873
Species: Homo sapiens
Database: Harmonizome dataset GEO Signatures of Differentially Expressed Genes for Diseases
Study: GSE1873
Link: http://www.ncbi.nlm.nih.gov/geo/query/acc.cgi?acc=GSE1873
Set type: disease perturbation
Association: gene-disease associations by differential expression of gene following disease perturbation
Measurement: gene expression by microarray

Increased expression (300):
DNAJC27, UFM1, GEMIN8, NXT1, MPV17L, SLAMF1, AANAT, SMYD1, PDZD9, OR13J1, SORL1, GRIN2B, GP5, SOCS6, MUC5AC, MMP10, CACNA1A, GABRG1, LCMT1, SCFD1, UNC5C, CPB2, GP1BB, FAM133B, CENPO,
ARL16, FXYD4, SIM1, FAM110C, MYT1L, HELLS, MELK, CRKL, MIA2, SIGIRR, PAX4, RBM43, ACY1, IQCC, SCRG1, HIVEP3, H4C16, FIBP, ADRA1B, KIF2C, DERA, POLK, THNSL2, SFRP5, CCDC159,
SLC13A1, CTSW, BTBD1, NECTIN4, ALB, CLDN23, SYT1, GEMIN6, TOP2B, PRPSAP2, MOV10L1, VANGL2, USP12, NCAPG, PCBP3, SERPINC1, SLC5A8, HABP2, KLB, KISS1R, RPL7A, RAD51C, ABCC5, FHL2, RANGRF,
CA12, GPR19, KATNB1, PCBD1, SLC26A3, MRPS22, PRKCD, TRIM59, NFKBIE, GOLPH3L, IMPDH1, BST1, PCDHAC1, DPYD, GFRA3, DNM2, KCNS2, EFNB3, FTMT, IL18R1, MMP1, DNAJB7, TOM1L1, SEMA6D, BROX,
ITGB7, CTR9, TMC2, MFAP5, GSTM2, EML6, LY6G6C, PAX7, VEGFC, OSGIN2, NIPSNAP1, GZMM, RIPK2, MMD2, GATA1, APOH, LRRC56, SCLT1, XCL1, PDGFD, CDPF1, B3GALT5, AFG2A, ECD, OCA2,
HEBP1, P3H1, STK35, TPSG1, CTDSPL, CAPN10, ECPAS, SORCS3, CNTNAP2, GC, TMEM163, STAMBP, PCCA, DBH, PARVG, CYBRD1, XRCC6, DMRT2, PSEN1, CD72, ASB4, CSF3R, NHERF4, LILRB3, ATP8A2,
MYNN, CALB2, GRHL2, FRMD5, CDR2, ALDOB, IKZF4, PIGA, ZNF688, MPHOSPH8, CCR1, TACC3, BLOC1S6, STX5, COPS3, ADAM21, CYP2S1, NFE2, MLF1, RAB23, ECHDC3, PEBP1, SCN11A, KIF3C, GLIS1,
OXTR, SLC12A5, SAMD11, GPR87, CNTROB, TXNRD3, QDPR, GPR162, EFNA4, CPLX1, LSM3, UPK3B, MRGPRF, SOWAHA, PIP5K1B, PRKAB1, RAB40C, TCAP, BOLL, DDIT4L, ASB11, POMT1, GLI2, SCGB1A1, MYOC,
OFD1, KHK, LMNB1, TRIP13, S100G, GPR12, STK26, KCNQ5, AGR3, TIRAP, CYP2C8, CYP4F2, SMYD5, COG1, TKTL1, IL33R, RCAN3, PRSS3, GMFG, GFM1, GML, SUFU, EAF2, KRT34, NSFL1C,
MPZ, CALML5, KRT80, PTPRJ, VIRMA, PPP1R17, MMAB, IL7, EN1, PBK, TLCD1, SLC31A2, CLEC4M, LOXL4, ARFIP2, HUNK, XPNPEP2, ABCA3, GSTA5, TNIP2, ERCC2, MPL, CISH, FMO4, PLA2G4F,
PTGDR, ROPN1L, ADH1C, UTS2, ATP6V0A1, SLC23A1, POLI, CLDN10, RDH10, AKR1E2, PIM1, POLR3K, WDR5, IRF4, NEURL1, MKNK1, SRR, KLC4, TCTN3, LRRC18, XK, CALHM2, S1PR3, VRK2, FCHSD1,
MSRB2, CFAP298, ITGB1BP2, SSPOP, NCR1, MAGEA11, CEP164, MYBPC3, GATA4, RASAL1, ANO1, PTDSS2, INTS1, RUNDC3A, MMS19, TMED8, FBXL15, PRSS2, DDX51, GLI3, ZBTB1, CBX5, MPHOSPH6, PACRG, MSH5

Decreased expression (300):
NUDT8, POLR1E, CD81, TFRC, VAV1, CYP3A5, MCM9, MYH1, CDH9, SEMA5A, PATJ, ARF3, LRRC49, ASB5, RAB27B, CCR9, WNT3, MRPL11, HMGCS2, B3GALT2, ACTR1A, ARMCX5, ATP6V1E1, KCNK2, ACTG2,
METTL13, CDV3, POLR2A, PICALM, NAGA, FOXA3, GEM, CPSF2, RPL37A, ADPGK, MYB, SCN1A, XIAP, TET1, KAT2A, IGF1, TMEM134, PNRC1, BMS1, GAK, TSPAN31, COX4I1, HDAC1, NPHS2, NOP58,
SMARCA1, SMOC1, LYNX1, BNC1, EXOSC1, ZFP28, NCKAP5L, PCDHB15, ACER2, ARID5B, HDHD3, FASTKD4, ADM, AGPAT3, LMNA, GBX2, LETMD1, USF2, NUMA1, PRDM1, RPS15, SLC2A10, FOXD1, TRMT10B, AZGP1,
FLYWCH1, RPS10, POU2AF1, PLOD3, FAM131B, TNFRSF11B, CYP2C9, GNL1, TUT7, PRDX5, ADAM23, PCP4, TUSC2, JDP2, CFTR, ABCB4, IFNAR2, MPHOSPH10, B3GAT3, ZNF410, DIP2B, TNK2, CORIN, CES4A, SLC6A9,
ZDHHC2, SLC27A2, DOCK9, NUP58, CCDC34, MINK1, COX6A1, IL2RG, NTN3, HTRA2, EIF4E2, MAP3K11, PHC2, SLC4A5, CREB3L3, RSL24D1, AATF, SH3BP4, C3, NEO1, HORMAD1, AAR2, VNN1, RUNX2, BOLA1,
DDX4, PTPA, PPP4R2, EMP3, DUSP18, CAV1, RAVER1, SRA1, CLTRN, CUL9, ERI3, NVL, EDAR, PDE4DIP, HEMGN, EPHX2, IL2RA, RPS6, PARM1, PTPN21, NCOR2, LOC646862, RHOC, IFIT1B, AGT,
UBE3A, TTYH2, AP1B1, SSPN, RANBP3, GOLT1A, CDK5RAP2, SNAP91, COPS9, TMEM82, HYAL2, HELB, FRAT2, BTBD3, PPM1G, PPP2R2A, CYP27B1, PIP5K1A, FAU, COPS7B, HAPLN1, IDH3A, ATP5F1D, HSD17B4, HOXA10,
PAQR7, NDUFA10, FGFR1, EIF5B, HPGDS, ACRV1, CHD7, WWC1, CRK, DDX47, LAMP1, RPL35A, OXA1L, RNF187, UQCR11, FABP3, BTRC, GRWD1, INTS4, FXR2, SIRAL1, SH3RF1, CYP2E1, TFR2, OPLAH,
CA9, PCDH10, CRIPTO, ZNF239, TESK1, UMOD, FUT7, FOXG1, PIGU, ATP2A2, TEN1, STK25, NOP2, SLC4A1AP, SELENOW, PNPLA2, EPN1, FBXL14, KCNE3, TMEM45A, CCNF, OXLD1, MAPKAPK5, RBFOX2, CSNK1D,
USP7, ETV3, PRKRIP1, ABHD6, RPL19, TSPO, RPL28, MMP24, NT5DC3, BCAS2, TBX18, PPP3R1, TMBIM1, TMED1, UBE2D4, NOS2, SESN2, MAT2A, AR, UBXN2B, MOBP, DNAAF11, CYP4F3, CASQ1, ATF5,
ECH1, PELI2, TPCN1, TSNAX, RCVRN, POP7, PSAT1, DSN1, NR2F6, DDX42, ATP1B4, HSD17B8, GABRG3, RFC1, CLDN11, STK39, NFKBIZ, ABHD16A, MTREX, PTPN1, HCFC1R1, RPS9, ARG2, NAP1L5, AQP7,
VAMP2, H2BC5, BARX1, COX8A, AVPR1A, GALK1, CRISP2, GPR33, HP, SLC16A2, GDF2, SGO1, CAPN12, AARD, HNRNPU, HP1BP3, RBM42, AGTR2, PAQR4, ALPL, XRCC4, NCLN, ELP3, CA2, EIF3H
